# Melnick-Needles Syndrome

Organism: Homo sapiens
Source: Enrichr library DisGeNET
Set type: genes associated with a disease
Resource: https://www.disgenet.org

Genes (16):
TRAPPC2 COL2A1 COL9A1 RET FLNA GLB1 VEGFA BCL2 TRPV4 COL11A1 HSPG2 KDR SOST DLL3 FLT1 ADAMTSL2
